middle lamella
Homo sapiens, Harmonizome dataset COMPARTMENTS Text-mining Protein Localization Evidence Scores

Layer of intercellular material, chiefly pectic substances, cementing together the primary walls of contiguous cells. (Gene Ontology, GO_0009519)

Set type: cellular component
Association: protein-cellular component associations from automated text-mining of biomedical literature
Measurement: association by text-mining

Genes (16):
- UCHL3 (ubiquitin C-terminal hydrolase L3)
- AGPS (alkylglycerone phosphate synthase)
- THEM4 (thioesterase superfamily member 4)
- UAP1 (UDP-N-acetylglucosamine pyrophosphorylase 1)
- BOLL (boule RNA binding protein)
- SYMPK (symplekin scaffold protein)
- ARAF (A-Raf proto-oncogene, serine/threonine kinase)
- CGN (cingulin)
- DLK1 (delta like non-canonical Notch ligand 1)
- GLB1 (galactosidase beta 1)
- GLA (galactosidase alpha)
- CNR1 (cannabinoid receptor 1)
- LGALS4 (galectin 4)
- ACP3 (acid phosphatase 3)
- PKLR (pyruvate kinase L/R)
- OCLN (occludin)
